# ventricular trabecula myocardium morphogenesis

Organism: Homo sapiens
Source: Harmonizome dataset GO Biological Process Annotations
Set type: biological process
Association: gene-biological process associations from curated gene annotations
Measurement: association by literature curation

The process in which the anatomical structures of the trabecular cardiac ventricle muscle are generated and organized. (Gene Ontology, GO_0003222)

Genes (11):
HEG1 CCM2L HEY2 MED1 NOTCH1 DLL4 NRG1 HEY1 FOXH1 NKX2-5 RBPJ

Link: http://amigo.geneontology.org/amigo/term/GO:0003222
